Organism: Mus musculus
Source: Gene Ontology annotations
Aspect: biological process
Evidence codes: IMP mutant phenotype

Genes annotated directly (4):
- Eng (endoglin): involved in, IMP (occurs in atrioventricular canal; occurs in endocardium) PMID:19703439
- Tgfb2 (transforming growth factor, beta 2): involved in, IMP (occurs in atrioventricular canal) PMID:19161227
- Tgfbr1 (transforming growth factor, beta receptor I): involved in, IMP (occurs in atrioventricular canal) PMID:18718461
- Tgfbr2 (transforming growth factor, beta receptor II): involved in, IMP (occurs in atrioventricular canal; occurs in heart endothelium) PMID:17050629

GO term: positive regulation of epithelial to mesenchymal transition involved in endocardial cushion formation
Any process that activates or increases the frequency, rate or extent of epithelial to mesenchymal transition involved in endocardial cushion formation.
Identifier: GO:1905007
Synonyms: up regulation of epithelial to mesenchymal transition involved in endocardial cushion formation; up-regulation of epithelial to mesenchymal transition involved in endocardial cushion formation; upregulation of epithelial to mesenchymal transition involved in endocardial cushion formation
Parent terms: is a positive regulation of cardiac epithelial to mesenchymal transition; is a regulation of epithelial to mesenchymal transition involved in endocardial cushion formation
Regulates: positively regulates epithelial to mesenchymal transition involved in endocardial cushion formation
